GO term: acetyl-CoA synthetase activity
Species: Pseudomonas aeruginosa PAO1
Database: Gene Ontology annotations
Description: Catalysis of the reaction: acetate + ATP + CoA = acetyl-CoA + AMP + diphosphate.
Identifier: GO:0003987
Synonyms: acetate-CoA ligase activity; acetyl-coenzyme A synthetase activity
Parent terms: is a CoA-ligase activity
Aspect: molecular function
Evidence codes: IBA biological aspect of ancestor; IEA electronic annotation

Genes annotated directly (3):
- acsA1: enables, IEA; IBA
- acsB (acetyl-CoA synthetase): enables, IEA; IBA
- PA2555 (AMP-binding protein): enables, IBA
